Organism: Homo sapiens
Source: Enrichr library Jensen COMPARTMENTS
Set type: proteins located in a subcellular compartment
Resource: http://compartments.jensenlab.org/

Genes (90):
AKT1, AR, BMP1, CD151, CD44, CD79A, CD9, CDC42, CDH1, CFL1, CGN, COL17A1, COL7A1, DDN, DHDDS, DSG3, DST, ECM1, EGF, EGFR, ENPP2, ERBB2, ERBB3, FLG, GRB2,
HBEGF, HSPG2, HUWE1, IL2RA, ITGA1, ITGA3, ITGA6, ITGAV, ITGB1, ITGB4, ITGB6, IVL, KRT1, KRT13, KRT14, KRT15, KRT19, KRT2, KRT9, LAD1, LAMA1, LAMA2, LAMA3, LAMA5, LAMB3,
LAMC2, LORICRIN, LYPD3, MMP7, MST1, MUC21, NAT9, NFAT5, NID1, NKX2-2, OSGEP, PDLIM4, PDXP, PKP1, PLEC, PLXNB1, PMP22, PRX, PTHLH, RHOA, RTKN, RTL6, S100A4, SACS, SHC1,
SLC6A7, SNHG1, SPINT1, SRC, SSH1, SSH2, SSH3, SYNE3, TGFB1, TGM2, TNC, TSPAN4, TUBB4A, VCL, VTN

Set: Integrin alpha6-beta4 complex
